POU4F3 (POU class 4 homeobox 3)
Homo sapiens, ChEA3 tissue library, breast

Content: genes co-expressed with the factor in samples of this tissue

Co-expressed genes (300):
RP11-23B5.2, OR2AQ1P, IFNWP4, SPEM1, AC018735.1, LL22NC03-84E4.11, POLR3GP2, PNPLA1, FAM90A22, RP11-46P12.1, OR10AA1P, RP11-567B20.1, SPEM2, RP11-537H15.4, IGHEP1, NKX2-4, RP11-56P9.6, RP11-46D6.5, RP11-446H18.1, KRT18P38, STRADBP1, HIGD1AP17, RP11-61K20.1, RP11-344A7.1, AK6P1,
CTD-2037K23.1, RP11-301G19.2, RP11-191H23.1, XRCC6P5, FRMPD2B, ZNF660, RP11-46D6.4, AC017081.2, LRRC74A, AC005154.7, RPL7P22, USP17L8, PSORS1C1, CLEC4GP1, RP11-811I15.1, GSTA11P, PSORS1C2, MTCP1, RP11-72M10.4, RP11-384D10.1, TUBB1P1, DUX4L32, RP11-211A18.1, SPZ1, HMGB3P2,
RP11-586E1.1, OR5BJ1P, FAM90A4P, CTBP2P4, BST1, EIF4E1B, SAPCD2P3, UGT3A1, RP11-272G22.3, RP11-393N4.1, TRIL, RP11-81B10.2, OR13K1P, RP3-422G23.4, AADACL3, OR7E111P, AP000721.4, SLC35F4, RPS12P21, MST1L, MADCAM1, CTC-360J11.7, PFN1P12, TUBB8P11, CTD-2126E3.5,
RP11-485B17.10, RPL7P12, ERG, USP17L11, USP17L15, GLB1L, POLR3K, HCAR2, SUN3, HSPA12A, SLC1A7, GJB6, TP53TG5, PRPF38AP1, LCE1A, TMEM72, STX1A, BRCC3P1, OR7E155P, RP11-622O11.5, KB-1027C11.4, OXCT2, CPQ, CH17-13I23.2, TMEM238L,
NEXMIF, OR4C48P, CTD-2530H12.5, RP1-95L4.3, FRMPD2, USP17L17, RP11-432M8.12, RP11-687F6.4, NF1P8, RPL21P104, RP11-59E19.3, FRMPD3, NDST2, USP17L9P, IZUMO2, RP11-597D13.7, LDB1, AC019109.1, TAF3, IGKV1OR1-1, SLC60A2, RP11-432M8.5, MST1P2, TLL2, RP11-321E2.2,
PRELID3A, THSD7B, AC073465.1, RYR3, SCIMP, RP11-67P15.1, SYT15, CLUH, RP3-336K20__B.2, RUNX3, RP11-1281K21.3, KYNUP2, MAGOH2P, USP17L6P, CPNE6, OTUD4P1, AC009487.6, RP1-40G4P.1, FAM90A24, MPPE1P1, USP17L14P, HMGB1P39, WFDC3, RP11-359B20.1, RP11-250H24.6,
USP17L16P, CRAT, DUX4L46, CHST5, ARHGAP42P4, RLN3, PSMB3P2, PFN1P4, ZNF473, SLC51B, ABC7-42404400C24.1, POMGNT1, NF1P6, TUBB8P6, PASK, MROH8, SLC13A3, SLC17A4, RP11-505K9.4, ARMH3, NKAIN3, RP3-389A20.2, PFN1P3, RP11-166N6.3, USP17L10,
RP11-134E15.1, LHX9, AGMO, RPL3P11, CEACAM20, RP11-362I1.2, GOLGA8VP, LRRC37A5P, FAM90A2P, SYT6, AC012078.2, RP1-273G13.1, OR10AK1P, C5orf47, TUBB3P1, BUD23, VNN3P, COQ6, OR7E108P, FAM90A10, RFTN2, ZNF543, MLECP1, ZNF843, USP17L7,
ARHGAP42P5, AFAP1, RP11-432M8.9, RP11-29O6.2, RP11-62H7.2, KARS1P2, FTLP6, TMUB2, AC004893.10, PNOC, ARPIN, MAK, RP11-640M9.4, TNFRSF9, ZNF737, FAM90A9, GS1-124K5.12, LINC03041, AC002310.10, HSD17B1, CFAP68, FAM90A12, RP4-756H11.5, RP11-501C14.9, FAM90A26,
MST1, CTD-2006C1.13, RASGRP4, RXRB, RPL6P25, RP11-472B18.1, ZBTB8B, L1TD1, HSF5, TUBB8P10, RP1-34L19.1, CH17-60O17.11, IGHVII-44-2D, MED15, NICN1, TTC41P, USP17L2, TUBB8P5, SMCO4, ZNF583, IGKV1OR2-118, MTND2P12, LINC01347, TUBB4B, MSS51,
TUBB8P3, ANXA13, NUTF2P5, EBPL, TUBB8P4, BHLHA15, PPIL3, CHRNA3, TCP11X3P, MAP1LC3C, CALHM1, REST, ACER2, RP11-760D2.10, EFHC1, CRIPTO, RP11-220D10.1, RP11-297L17.6, TUBB8P8, DUX4L47, KLHL30, USP45, PIGBOS1, USP9YP4, GCK,
AC026954.6, RP11-1217F2.21, RP4-777G9.1, DCAF11, ZNF226, DENND2A, AC105342.1, PRR20A, PRR20B, PRR20D, PRR20E, LILRA5, CFL1P1, ABCB5, PRR23C, IFT25, TUBB4AP1, RP11-241F15.1, NPAS3, ZFP37, FAM161A, MEAF6, LRRC37A15P, RP11-1H8.4, AC098824.6
